# protein localization to nuclear envelope

Organism: Xenopus tropicalis
Source: Gene Ontology annotations
Aspect: biological process
Evidence codes: IBA biological aspect of ancestor

A process in which a protein is transported to, or maintained at, a location within a nuclear envelope.

Genes annotated directly: involved in, IBA (4):
- lmna (lamin A/C)
- lmnb1 (lamin B1)
- lmnb2 (lamin B2)
- lmnb3 (lamin B3)

Further genes annotated to more specific terms (3):
- nup155 (nucleoporin 155kDa)
- nup54 (nucleoporin 54kDa)
- tmem147 (transmembrane protein 147)

Identifier: GO:0090435
Synonyms: protein localization in nuclear envelope
Parent terms: is a protein localization to nucleus
Child terms with annotated genes: protein localization to nuclear inner membrane (3)
